Organism: Homo sapiens
Source: CellMarker 2.0
Tissue: Heart
Condition: normal

Marker genes (1):
- ISL1 (ISL LIM homeobox 1): experiment (PMID 18805183)

Cell type: Multipotent progenitor cell, Heart
Papers: Dynamics of human myocardial progenitor cell populations in the neonatal period. The Annals of thoracic surgery 2008 (PMID 18805183)
